Autosomal dominant partial epilepsy with auditory features
Homo sapiens, Enrichr library Rare Diseases AutoRIF Gene Lists

Set type: genes associated with a disease
Resource: https://amp.pharm.mssm.edu/geneshot/

Genes (36):
ADAM11, ADAM12, ADAM22, ADAM23, ARX, ATP1A2, CA1, CACNG2, CDKL5, CHRNB4, CLCA2, CLCN2, CYP2C19, DCC, DLG4, DPP10, EPM2A, FOS, INS, KANK1, KCNK6, LGI1, LGI2, LGI3, LGI4,
LRFN1, MTOR, NHLRC1, PAX6, PSD, RELN, RHOA, SCN1B, SCN2B, SLC30A3, TSC1
